Therapeutic Target Database, clinical trial target

Drugs by highest clinical status
Phase 4: Anti-MIF antibodies (inhibitor); 3,4-Dihydroxycinnamic Acid (inhibitor)
Phase 1: ISO-1 (inhibitor)
Preclinical: COR100140 (inhibitor)
Investigative: AVP-13546 (inhibitor); AVP-13748 (inhibitor); 4-HYDROXYBENZALDEHYDE O-(CYCLOHEXYLCARBONYL)OXIME (inhibitor); NAPQI (inhibitor); 6-HYDROXY-1,3-BENZOTHIAZOLE-2-SULFONAMIDE (inhibitor); 4-hydroxyphenylpyruvic acid (inhibitor)

Function: Involved in the innate immune response to bacterial pathogens. The expression of MIF at sites of inflammation suggests a role as mediator in regulating the function of macrophages in host defense. Counteracts the anti-inflammatory activity of glucocorticoids. Has phenylpyruvate tautomerase and dopachrome tautomerase activity (in vitro), but the physiological substrate is not known. It is not clear whether the tautomerase activity has any physiological relevance, and whether it is important for cytokine activity. Pro-inflammatory cytokine.
EC number: EC 5.3.2.1
Class: Intramolecular oxidoreductase
Synonyms: Phenylpyruvate tautomerase; MMIF; L-dopachrome tautomerase; L-dopachrome isomerase; Glycosylation-inhibiting factor; GLIF; GIF
Gene: MIF
Target: Macrophage migration inhibitory factor (MIF)
